ZNF135 (zinc finger protein 135)
Homo sapiens, DoRothEA, low-confidence levels D and E

Confidence scale: A (highest, curated) to E (lowest, predicted from motifs or co-expression)

Confidence E, positive mode of regulation (235):
AAAS, AARS2, ABCB8, ACAD10, ACCS, ACOX2, ADAMTS13, AGPAT1, AMT, ANKRD24, AP4B1, APBB3, ARHGAP33, ARHGEF25, ATAT1, ATP6AP1L, B4GALNT1, BSN, C10orf143, C19orf44, C20orf96, C22orf46P, C3orf18, C5, CC2D2A,
CCDC191, CCDC24, CCDC61, CDK20, CDKN2A, CEP162, CEP41, CEP89, CETN3, CHST10, CNPY4, COG4, COL16A1, COQ4, COX20, CPEB1, CPS1, CRMP1, CTF1, CUL7, CZIB, DBF4B, DCT, DENND6B, DET1,
DMAP1, DNAAF9, DNAL4, DNALI1, DNASE1, DTX3, DZANK1, DZIP3, EFS, EIF2D, ELP6, ERI2, ERMARD, EXOC7, FAHD2B, FAM120AOS, FAM13C, FAM161B, FAM186A, FAM218A, FAM86B1, FAM90A1, FBXL9P, FHIP1B, FRS3,
GABPB2, GALNT11, GALT, GOLGA1, GPRASP2, GTF2H5, HAAO, HAUS5, HDAC6, HEMK1, HIRIP3, IFT22, IFT27, INO80E, INTS3, INTU, INVS, IRAK1BP1, ITFG2, KHDC1, KIAA1614, KIF6, KLC4, KLHL22, LRRC37A3,
LRRC49, LRTOMT, LYRM9, MAGED2, MAMSTR, MAP6, MATCAP1, MDH1B, METAP1D, MKS1, MROH7, MTCL2, MTHFSD, MZF1, NAP1L3, NEK11, NICN1, NME5, NPHP1, NPR2, NPTXR, OBSL1, OGG1, PAN2, PARP3,
PATZ1, PCYOX1L, PDE5A, PGAP2, PINLYP, PIP4K2B, PJVK, PLA2G6, PNMA8B, POGZ, POP5, PPOX, PRMT2, PRMT7, PRTG, PTCD2, RABL2A, RABL2B, RAD51D, RBM4B, RCBTB2, RECQL5, RGL2, RIBC1, RING1,
RNF207, RUSC2, SCNN1D, SETMAR, SLC24A1, SLC2A11, SLC4A3, SLX4, SMARCAL1, SMIM10, SNAPIN, SPACA9, SPAG8, STPG1, SYP, TCTA, TCTN1, TFCP2, TMEM218, TMEM232, TMEM25, TMEM42, TMEM8B, TRAM1L1, TRIM45,
TSC2, TSPOAP1, TTC28, TTC31, TTC5, TTLL1, TTLL3, UNK, USP40, USP51, VCF2, WDR17, WDR27, ZDHHC15, ZDHHC9, ZFP2, ZFP28, ZFP41, ZFP82, ZFP90, ZKSCAN7, ZMAT1, ZNF10, ZNF132, ZNF154,
ZNF229, ZNF233, ZNF236, ZNF268, ZNF285, ZNF311, ZNF320, ZNF334, ZNF382, ZNF415, ZNF418, ZNF471, ZNF497, ZNF501, ZNF517, ZNF527, ZNF528, ZNF544, ZNF549, ZNF559, ZNF594, ZNF599, ZNF618, ZNF660, ZNF662,
ZNF667, ZNF671, ZNF691, ZNF780B, ZNF781, ZNF793, ZNF846, ZSCAN1, ZSCAN18, ZSCAN26
